Disease: ischiocoxopodopatellar syndrome
Species: Xenopus laevis
Database: Alliance of Genome Resources disease annotations
Description: A dysostosis characterized by hypoplasia or aplasia of the patellas and various anomalies of the pelvis and feet that has material basis in heterozygous mutation in the TBX4 gene on chromosome 17q23.2.
Identifier: DOID:0111382
Synonyms: congenital coxa vara, patella aplasia and tarsal synostosis; coxopodipatellar syndrome; coxo-podo-patellar syndrome; coxopodopatellar syndrome; ICPPS; ischiocoxopodopatellar syndrome with or without pulmonary arterial hypertension
Parent terms: is a autosomal dominant disease; is a synostosis; is a Coxa Vara
Evidence codes: IEA electronic annotation

Associated genes (2):
- tbx4.L (T-box 4 L homeolog): implicated via orthology, IEA based on TBX4 (Hsa)
- tbx4.S (T-box 4 S homeolog): implicated via orthology, IEA based on TBX4 (Hsa)
